Negative Regulation of Cell Migration Involved in Sprouting Angiogenesis (GO:0090051)
Homo sapiens, Enrichr library GO Biological Process 2026

Set type: genes annotated to a Gene Ontology biological process
Resource: http://www.geneontology.org/

Genes (15):
HDAC5, MEOX2, MMRN1, KLF4, NOTCH1, PDCD10, ITGB1BP1, TBXA2R, MMRN2, CARD10, RHOA, THBS1, MAP2K5, DLL4, STARD13
